# DG(24:1(15Z)/22:4(7Z,10Z,13Z,16Z)/0:0)

Organism: Homo sapiens
Source: Harmonizome dataset HMDB Metabolites of Enzymes
Set type: metabolite
Association: protein-metabolite associations by manual literature curation
Measurement: association by literature curation

Genes (120):
PNPLA3, TNS2, SGMS2, PLCB2, CDIPT, DGKE, AKAP13, AGK, CIT, SGMS1, CDS1, CHPT1, LPL, PLCB4, PNPLA2, DGKD, PRKD2, CDC42BPA, DGKI, RASSF5, PNLIPRP2, MOGAT2, RASGRP2, PLCD4, CHN2,
LIPG, KSR2, MOGAT1, MYO9A, PNLIPRP3, DGAT1, CDC42BPG, PNLIPRP1, VAV3, PLCD3, STAC, PRKCB, DAGLA, GMIP, PGS1, PLPP2, DGKB, PLCG2, DGKK, PLCH1, DGKQ, PLEKHM3, ARAF, UNC13A, AWAT1,
PLCB3, DGKH, DGKG, PNLIP, LIPC, STAC3, PRKCA, VAV1, PNPLA4, RACGAP1, RAPGEF2, RASGRP3, DEF8, AWAT2, MOGAT3, TRPC6, RASSF1, PLCB1, ROCK1, ROCK2, TRPC7, SNTG1, PLCE1, PRKCE, ARHGAP29,
PLCH2, PRKCD, BRAF, DGAT2L6, PRKD1, VAV2, TRPC3, PLPP1, MYO9B, PDZD8, PLEKHM1, PRKCH, RASGRP1, ARHGEF28, CHN1, DGKZ, PCYT1A, RASGRP4, CDS2, LIPE, PLPP3, DGKA, STAC2, DAGLB, KSR1,
PITPNM1, PLEKHM1P1, DGAT2, ARHGEF2, CDC42BPB, GAL3ST1, PRKCZ, PRKCG, PLCD1, PLCG1, UNC13C, PRKD3, CEL, LIPF, PLCZ1, UNC13B, RAF1, ARHGAP45, PRKCI, PRKCQ

Link: http://www.hmdb.ca/metabolites/HMDB07843
